Gene set: K029AX
Species: Homo sapiens
Database: Enrichr library DepMap WG CRISPR Screens Broad CellLines 2019
Set type: genes whose CRISPR knockout reduces the fitness of a cancer cell line
Resource: https://depmap.org/

Genes (439):
SOX10, FOXL2, COG6, HLA-G, PPIB, FAM120A2P, PALB2, TXNDC17, KLF16, MRM2, AHCYL1, OCLN, KLF7, NDUFC2, DIDO1, TAF3, LIAS, DEFB135, DAAM2, ZNF283, LENG1, FOXRED1, TEPSIN, LIN52, SPTSSA,
UXS1, GPR137, MTRFR, CWC25, ARHGEF7, DPM1, POC1A, NEB, OR7G2, ELOA, ELMOD3, LRRC15, ZWILCH, H2AC12, SLC35G1, TMCO6, COA3, BORCS7, TMEM243, LCMT1, EIF3J, BORCS8, XRCC1, CEP57, PPHLN1,
PUM1, MDM2, MLH1, COA6, COBL, CST6, MTMR9, PYURF, EPN2, PTK6, H3C6, PRODH, GEMIN2, S1PR3, CHLSN, KHDC4, PEA15, ERCC1, ASTN1, RBKS, MYRIP, MRPL44, PPP6R3, LTB4R2, NDUFAF7,
CHRNG, FAAH, CENPF, RBX1, AGO2, GBP4, SCARB1, KGD4, WAPL, SYNCRIP, ZBTB24, ABT1, COX10, CRTC3, ZNF622, UBL7, CELF1, PALM, DPF2, CSDE1, B4GALT5, HDAC4, PPME1, GPR137C, DPPA2,
NMNAT1, TLCD3B, FANCF, TFAP2A, ATXN10, DNM1, DTD2, RBM27, SELENOI, TEAD1, EGLN1, COQ5, PILRA, HEATR3, ARHGAP11B, REEP1, MRPS28, TUBB4B, ZFR, SYT2, SNAPIN, NDUFB9, ITGAV, RPUSD4, BTF3,
ZNF551, ATIC, PYGM, CAMLG, ATP23, SPG21, PTPRG, TTF1, INTS12, TRIM49C, ACD, EIF4H, RPL26L1, GATC, YWHAZ, MAPK1, TMEM41B, PLXNA1, HOXD11, DIAPH3, MED25, CMAS, IFT70A, MCM10, RBFA,
FLOT1, MAEA, MRPS2, ARPC2, ARMC5, TUBD1, ZNF511, SPNS1, CDRT15P3, GPR179, SGPP1, DET1, COX18, TADA1, DUOXA2, UBIAD1, NAA30, NDUFB3, TRMT10C, ST13, FEM1A, ATP5PB, TNXB, HAAO, MTG1,
PPP2R2A, PLEKHB1, DOLPP1, PCDHA13, TRUB2, SLC39A10, DGKD, TRAPPC14, KIF20B, VPS72, CSNK1A1L, MED27, WWTR1, MED13L, TM9SF2, SLC25A22, FRG1, C8orf33, IRX5, BRAF, E2F1, ADCY3, DCAF4, TMEM127, ZEB2,
ENSA, KIF18B, FIS1, WDR48, CTBP2, CYP26A1, PKD1, TMED10, PRRC2C, ANKRD52, LRRIQ1, ZNF384, GJD4, CYB5R4, PDCD6IP, TIPRL, UCHL3, NSMCE4A, SMG8, PSPC1, SPATA2L, MRPL51, PDE1C, IPPK, MOGS,
TM7SF2, ABCG8, TIAL1, CCDC78, MZT2A, IL17D, LMOD3, OPA1, GOLGA8N, CCP110, NDUFA10, TUB, NXNL2, ATXN7L3, LIMD2, ACLY, CDS2, DUSP4, NARS2, CCR5, TIE1, AQP3, DDN, L3MBTL1, LIMS1,
CRTC2, GSTA2, ZNF789, UBE2R2, DMRTA2, HOXC8, DOCK7, SETD1B, FDX1, MRPL58, ALG8, PEX1, ZNF506, ARHGEF5, MESD, LST1, H2AC14, FOXK1, ZNF57, STK35, ERLEC1, FBXO28, CEP97, ANKS6, KRTAP21-1,
TRNP1, COMMD8, H2BC18, CEP55, ARHGAP11A, TAF6L, FCGR1BP, RAD1, SLC38A2, QRICH1, PFAS, SNAP29, TRNAU1AP, DPH5, ATP1B3, CENPP, FASN, TTLL5, SAFB2, MRPS18C, SMARCA5, TRIM54, GUCD1, IDH3A, CYB5B,
SPRR2G, EPC2, IRS2, TPH2, RHOA, ARL6IP5, OR2A1, TYMS, RBM33, SMARCC1, GTF2A1L, CTDSP2, LIN54, PRAMEF17, NDUFB7, SH3BP1, CTDNEP1, POLG, BOD1L1, GPHRA, SMARCA4, SLBP, H2BC3, MTRF1L, TIMM17A,
CEP85L, NPIPA5, SAMD4B, GABRD, KIF26A, ICMT, UBE2Q1, KRTDAP, NDUFV2, RPUSD3, ANTXRL, GTF3C3, TRIT1, ATF1, TNFRSF12A, CDC42SE1, ARAP2, FAM222A, PRDX5, PXN, KNTC1, NSUN4, SURF2, STT3A, ALG6,
UBFD1, FREM3, OSGIN2, SDF2L1, CEP295, KXD1, CAND1, ESRRA, FLII, FMO1, POPDC1, INO80B, ACSL3, RSAD1, TAF5L, KIF2C, OST4, SNRPB2, WASHC3, MXRA7, FPGS, SMG9, SLC26A10P, HTT, PPCDC,
DNAJC2, POU2F1, DLST, ERCC4, SERF2, MZF1, HHEX, NDUFC1, COP1, CIT, PAXIP1, NDUFA9, OOSP2, GLRX3, PSME3, MIMS1, CRLF3, DPY30, SLC35A1, OGA, VCL, PEF1, NGLY1, ARHGAP1, MIEN1,
ILK, COPS9, NCOA4, PGM3, CYTH3, LRRC8D, RPL13A, TAX1BP1, NFYA, DDX28, ANKRD17, FAM219A, PDS5A, PRKAR2A, SIVA1, RRAGA, CCND3, CCDC85B, ALKBH1, MLX, MRPL30, ZDHHC17, HOXB9, SLC3A2, KIF15,
POGLUT1, IRF4, COX6B1, HK2, LRP1B, ITGA4, CPAP, SOX9, BHLHA15, GSK3A, TPM2, COX4I1, APOE, RMND5A
